Gene set: kidney inflammation
Species: Mus musculus (genes given as human orthologs)
Database: Harmonizome dataset MPO Gene-Phenotype Associations
Link: http://www.informatics.jax.org/searches/Phat.cgi?id=MP:0001859
Set type: phenotype
Association: gene-phenotype associations from phenotyping studies of knockout mice
Measurement: association by various assays depending on phenotype

Genes (134):
- ABCA1 (ATP binding cassette subfamily A member 1)
- ACE (angiotensin I converting enzyme)
- AGT (angiotensinogen)
- ALMS1 (ALMS1 centrosome and basal body associated protein)
- ANK1 (ankyrin 1)
- APCS (amyloid P component, serum)
- APRT (adenine phosphoribosyltransferase)
- ARHGDIA (Rho GDP dissociation inhibitor alpha)
- ARID5B (AT-rich interaction domain 5B)
- ASH1L (ASH1 like histone lysine methyltransferase)
- BCL2L11 (BCL2 like 11)
- C1GALT1 (core 1 synthase, glycoprotein-N-acetylgalactosamine 3-beta-galactosyltransferase 1)
- C1QA (complement C1q A chain)
- C3 (complement C3)
- C4A (complement C4A (Chido/Rodgers blood group))
- CCR1 (C-C motif chemokine receptor 1)
- CD151 (CD151 molecule (Raph blood group))
- CD1D (CD1d molecule)
- CD72 (CD72 molecule)
- CDKN1A (cyclin dependent kinase inhibitor 1A)
- CEBPB (CCAAT enhancer binding protein beta)
- CFH (complement factor H)
- COL4A3 (collagen type IV alpha 3 chain)
- COL4A5 (collagen type IV alpha 5 chain)
- CORO1A (coronin 1A)
- CRIM1 (cysteine rich transmembrane BMP regulator 1)
- CXCR3 (C-X-C motif chemokine receptor 3)
- DCN (decorin)
- DNASE1 (deoxyribonuclease 1)
- DTX1 (deltex E3 ubiquitin ligase 1)
- E2F2 (E2F transcription factor 2)
- EFS (embryonal Fyn-associated substrate)
- ESR1 (estrogen receptor 1)
- F2RL1 (F2R like trypsin receptor 1)
- FAH (fumarylacetoacetate hydrolase)
- FAS (Fas cell surface death receptor)
- FASLG (Fas ligand)
- FCGR2B (Fc gamma receptor IIb)
- FOXO3 (forkhead box O3)
- GADD45A (growth arrest and DNA damage inducible alpha)
- GADD45B (growth arrest and DNA damage inducible beta)
- GDNF (glial cell derived neurotrophic factor)
- GLIS2 (GLIS family zinc finger 2)
- GNB1L (G protein subunit beta 1 like)
- GNE (glucosamine (UDP-N-acetyl)-2-epimerase/N-acetylmannosamine kinase)
- GOLM1 (golgi membrane protein 1)
- GPR132 (G protein-coupled receptor 132)
- GPX7 (glutathione peroxidase 7)
- GSTK1 (glutathione S-transferase kappa 1)
- HMOX1 (heme oxygenase 1)
- HR (HR lysine demethylase and nuclear receptor corepressor)
- HTR3A (5-hydroxytryptamine receptor 3A)
- IFNG (interferon gamma)
- IGHM (immunoglobulin heavy constant mu)
- IKZF3 (IKAROS family zinc finger 3)
- IL12RB2 (interleukin 12 receptor subunit beta 2)
- KIT (KIT proto-oncogene, receptor tyrosine kinase)
- LAMB2 (laminin subunit beta 2)
- LAT (linker for activation of T cells)
- LRRK2 (leucine rich repeat kinase 2)
- LYN (LYN proto-oncogene, Src family tyrosine kinase)
- MAF (MAF bZIP transcription factor)
- MAN2A1 (mannosidase alpha class 2A member 1)
- MAP3K14 (mitogen-activated protein kinase kinase kinase 14)
- MARK2 (microtubule affinity regulating kinase 2)
- MDK (midkine)
- MET (MET proto-oncogene, receptor tyrosine kinase)
- MGAT2 (alpha-1,6-mannosyl-glycoprotein 2-beta-N-acetylglucosaminyltransferase)
- MMUT (methylmalonyl-CoA mutase)
- MTA2 (metastasis associated 1 family member 2)
- MTUS1 (microtubule associated scaffold protein 1)
- NFAT5 (nuclear factor of activated T cells 5)
- NFE2L2 (NFE2 like bZIP transcription factor 2)
- NOS3 (nitric oxide synthase 3)
- NPHP3 (nephrocystin 3)
- PDCD1 (programmed cell death 1)
- PDSS2 (decaprenyl diphosphate synthase subunit 2)
- PGM3 (phosphoglucomutase 3)
- PIK3C2A (phosphatidylinositol-4-phosphate 3-kinase catalytic subunit type 2 alpha)
- PKD1 (polycystin 1, transient receptor potential channel interacting)
- PKN1 (protein kinase N1)
- PLCG2 (phospholipase C gamma 2)
- POLB (DNA polymerase beta)
- PRKCD (protein kinase C delta)
- PSAP (prosaposin)
- PTGS2 (prostaglandin-endoperoxide synthase 2)
- PTPN22 (protein tyrosine phosphatase non-receptor type 22)
- PTPRC (protein tyrosine phosphatase receptor type C)
- RASGRP1 (RAS guanyl releasing protein 1)
- RASSF5 (Ras association domain family member 5)
- RC3H1 (ring finger and CCCH-type domains 1)
- RELB (RELB proto-oncogene, NF-kB subunit)
- REN (renin)
- RO60 (Ro60, Y RNA binding protein)
- RPL22 (ribosomal protein L22)
- SCARF1 (scavenger receptor class F member 1)
- SCTR (secretin receptor)
- SERPINE1 (serpin family E member 1)
- SGPL1 (sphingosine-1-phosphate lyase 1)
- SIAE (sialic acid acetylesterase)
- SIRT1 (sirtuin 1)
- SLC12A1 (solute carrier family 12 member 1)
- SLC19A3 (solute carrier family 19 member 3)
- SLC26A1 (solute carrier family 26 member 1)
- SLC2A9 (solute carrier family 2 member 9)
- SLC3A1 (solute carrier family 3 member 1)
- SLC7A9 (solute carrier family 7 member 9)
- SMAD3 (SMAD family member 3)
- SOCS1 (suppressor of cytokine signaling 1)
- SPTA1 (spectrin alpha, erythrocytic 1)
- SPTB (spectrin beta, erythrocytic)
- SYK (spleen associated tyrosine kinase)
- TANK (TRAF family member associated NFKB activator)
- TIPARP (TCDD inducible poly(ADP-ribose) polymerase)
- TLR8 (toll like receptor 8)
- TNFAIP3 (TNF alpha induced protein 3)
- TNFRSF13B (TNF receptor superfamily member 13B)
- TNIP1 (TNFAIP3 interacting protein 1)
- TNS1 (tensin 1)
- TNS2 (tensin 2)
- TOP3B (DNA topoisomerase III beta)
- TP63 (tumor protein p63)
- TRAF3IP2 (TRAF3 interacting protein 2)
- TREX1 (three prime repair exonuclease 1)
- TRPV1 (transient receptor potential cation channel subfamily V member 1)
- TRPV5 (transient receptor potential cation channel subfamily V member 5)
- TUSC2 (tumor suppressor 2, mitochondrial calcium regulator)
- UNC93B1 (unc-93B1 regulator of TLR signaling)
- UOX (urate oxidase (pseudogene))
- WAS (WASP actin nucleation promoting factor)
- WDR83 (WD repeat domain 83)
- WT1 (WT1 transcription factor)
- WWTR1 (WW domain containing transcription regulator 1)
- XDH (xanthine dehydrogenase)
